calcium-dependent protein serine/threonine phosphatase activity
Saccharomyces cerevisiae S288C, Gene Ontology annotations

Catalysis of the reactions: protein serine phosphate + H2O = protein serine + phosphate; and protein threonine phosphate + H2O = protein threonine + phosphate. These reactions require the presence of calcium ions.

Identifier: GO:0004723
Synonyms: calcium-dependent protein serine/threonine phosphatase, intrinsic catalyst activity
Parent terms: is a protein serine/threonine phosphatase activity
Child terms with annotated genes: calmodulin-dependent protein phosphatase activity (2)
Aspect: molecular function
Evidence codes: IDA direct assay

Genes annotated directly (3):
- CNB1 (calcineurin regulatory subunit B): contributes to, IDA PMID:1321337
- CMP2 (calcineurin catalytic subunit A): contributes to, IDA PMID:1321337
- CNA1 (calcineurin catalytic subunit A): contributes to, IDA PMID:1321337
